Organism: Schizosaccharomyces pombe
Source: PomBase single-locus phenotype annotations

Genes whose perturbation gives this phenotype (1):
- pzh1 (serine/threonine protein phosphatase Pzh1): pzh1delta (deletion, Substance quantification) PMID:10091581

Phenotype: decreased sodium import
A cellular process phenotype observed in the vegetative growth phase of the life cycle in which the import of sodium ions into a cell occurs to a lower extent than normal.
Identifier: FYPO:0005963
Synonyms: decreased cellular sodium import; decreased sodium import across plasma membrane; decreased sodium import during vegetative growth; decreased sodium import into cell; decreased sodium ion import; reduced sodium import
Parent terms: is a abnormal sodium import
